Gene set: PMC6046225-aging-10-101485-s002.xlsx-Table S5 - RBPs DE Levels-Fisher Test Of Down-Regualted Genes And Collected RBP Gene Set With P-Value2 53E-19 And Odds Ratio 6 629
Species: Homo sapiens
Database: Enrichr library Rummagene signatures
Study: PMC6046225
Set type: gene sets mined from supplementary tables of open-access papers
Resource: https://rummagene.com/

Labelled down (50):
AKAP8L, BUD13, CPEB4, CPSF6, CSTF2T, DDX19B, DDX24, DGCR8, DHX9, DROSHA, EIF4G2, EWSR1, FXR2, HNRNPA1, HNRNPA1L2, HNRNPA1L3, HNRNPA2B1, HNRNPD, HNRNPDL, HNRNPF, HNRNPH1, HNRNPH3, HNRNPK, HNRNPL, HNRNPM,
HNRNPU, HNRNPUL1, IGF2BP2, ILF3, KHDRBS1, NUDT21, PTBP1, QKI, RBFOX2, RBMX, SFPQ, SLBP, SNRPA, SRSF1, SRSF10, SRSF2, SRSF3, SRSF6, SRSF7, SUPV3L1, SYNCRIP, TNRC6A, TRA2B, XRCC6, ZNF622
